# dl (dorsal)

Organism: Drosophila melanogaster
Source: UniBind robust binding sites
Method: ChIP-seq peaks with a well-placed motif match, within 500 bases of a transcription start site

Genes with a site, most supported first (177):
halo, Pgk, Bacc, toc, CG14014, CG9171, Kdm5, CG11050, homer, nop5, uif, Ndae1, lncRNA:CR44082, CG42763, CG43394, Cks30A, sala, CG16815, lncRNA:CR45293, CycE, beat-Ia, H{}3367, CG15160, Pde11, IFT46,
Cyp310a1, lncRNA:CR45258, lncRNA:CR46416, CG34007, CG42238, dunk, INE-1{}4246, jing, Septin5, lncRNA:CR44446, ptc, RyR, CG30015, eEF1alpha1, NAT1, Mdr49, lncRNA:CR44206, shot, Shrm, ckn, CG42662, CG46433, CG33465, Rho1, CG8414,
3S18{}853, GEFmeso, CG11018, mir-3, mir-309, lncRNA:CR44504, FBtr0304195_df_nrg, FBtr0304224_df_nrg, FBtr0472704_df_nrg, FBtr0472751_df_nrg, Lrt, shg, ASPP, HmgZ, robo1, Pdk1, lncRNA:CR45805, hng3, tRNA:iMet-CAT-1-3, Usp10, Tmep, Svil, lncRNA:CR44531, Larp4B, Src64B,
CG15876, Rcc1, SP1173, ltl, pbl, Cpsf6, CG44838, Ilp4, scyl, SNCF, CG14111, Mpcp2, BobA, Toll-6, gdl, Z600, gdl-ORF39, AGO2, S{}AGO2[S1008], fax, Nrt, Cad74A, CycT, Crtc, skl,
Chmp1, lncRNA:CR45940, lncRNA:CR45916, tey, BNIP3, CG31516, smash, Cdep, Itpr, cas, INE-1{}5685, Rm62, Ama, lncRNA:CR45593, ftz, Alh, RnpS1, Glut4EF, CG46467, RpL3, CG6693, Lk6, Prosalpha2, wntD, sqd,
B52, sisRNA:CR46363, cv-c, CG42788, Hsc70-4, Set, FBgn0263740, FBgn0263755, lncRNA:CR45911, Ccdc114, Fas1, lncRNA:bxd, Delta, lncRNA:CR43258, CG4360, InR, SKIP, wake, dan, E(spl)malpha-BFM, E(spl)m4-BFM, scrib, ro, T48, asRNA:CR46452,
CG1894, Apc, spg, Inx3, ATPsynC, mir-4949, FBtr0309655_df_nrg, FBtr0309656_df_nrg, onecut, INE-1{}3309, l(1)sc, RpL22, lncRNA:CR44966, arm, ec, CG2930, Act5C, CG3847, RpL17, tRNA:Phe-GAA-1-2, CG14427, spri, CG12177, if, CG12986,
zld, Hers
